Organism: Saccharomyces cerevisiae S288C
Source: Gene Ontology annotations
Aspect: biological process
Evidence codes: IBA biological aspect of ancestor; IMP mutant phenotype

Genes annotated directly (4):
- CDC48 (AAA family ATPase CDC48): involved in, IMP PMID:14636562; IBA
- IPL1 (aurora kinase): involved in, IMP PMID:12566427
- KIP3 (tubulin-dependent ATPase KIP3): involved in, IMP (happens during mitotic anaphase) PMID:23851487; IMP PMID:9813090
- NPL4 (nuclear protein localization protein 4): involved in, IMP PMID:14636562

GO term: mitotic spindle disassembly
The controlled breakdown of the spindle during a mitotic cell cycle.
Identifier: GO:0051228
Synonyms: mitotic spindle breakdown; mitotic spindle catabolism; mitotic spindle degradation; spindle breakdown during mitosis; spindle degradation during mitosis; spindle disassembly during mitosis
Parent terms: is a mitotic spindle organization; is a spindle disassembly
